Organism: Homo sapiens
Source: DSigDB
Evidence: approved drug, PubChem bioassay activity

Targets (22):
- SCN1A (sodium voltage-gated channel alpha subunit 1)
- CA5A (carbonic anhydrase 5A): Ki 4.565 uM
- SCN11A (sodium voltage-gated channel alpha subunit 11)
- CA6 (carbonic anhydrase 6): Ki 0.412 uM
- CA9 (carbonic anhydrase 9): Ki 0.353 uM
- SCN2A (sodium voltage-gated channel alpha subunit 2)
- CA3 (carbonic anhydrase 3): Ki 0.374 uM
- CA2 (carbonic anhydrase 2): Ki 0.331 uM
- CA12 (carbonic anhydrase 12): Ki 3.713 uM
- CA4 (carbonic anhydrase 4): Ki 0.525 uM
- SCN3A (sodium voltage-gated channel alpha subunit 3)
- SCN10A (sodium voltage-gated channel alpha subunit 10)
- CA13 (carbonic anhydrase 13): Ki 1.21 uM
- SCN4A (sodium voltage-gated channel alpha subunit 4)
- CA1 (carbonic anhydrase 1): Ki 0.362 uM
- CA5B (carbonic anhydrase 5B): Ki 0.341 uM
- CA7 (carbonic anhydrase 7): Ki 4.446 uM
- SCN7A (sodium voltage-gated channel alpha subunit 7)
- CA14 (carbonic anhydrase 14): Ki 0.473 uM
- SCN8A (sodium voltage-gated channel alpha subunit 8)
- SCN5A (sodium voltage-gated channel alpha subunit 5)
- SCN9A (sodium voltage-gated channel alpha subunit 9): IC50 0.182 uM

Compound: Lacosamide
